Organism: Saccharomyces cerevisiae S288C
Source: Gene Ontology annotations
Aspect: cellular component
Evidence codes: IDA direct assay

Genes annotated directly (15):
- AVT4 (Avt4p): located in, IDA PMID:25026036
- CVM1 (Cvm1p): is active in, IDA PMID:35766971
- VPS13 (membrane morphogenesis protein VPS13): located in, IDA PMID:26370498
- CMR2 (Cmr2p): is active in, IDA PMID:35766356
- PHO91 (Pho91p): located in, IDA PMID:25026036
- YPT7 (Rab family GTPase YPT7): located in, IDA PMID:25026035
- VNX1 (calcium/hydrogen antiporter): located in, IDA PMID:25026036
- VHC1 (Vhc1p): located in, IDA PMID:25026036
- VAM6 (Vam6p): located in, IDA PMID:25026035; IDA PMID:25026036
- YPK9 (putative acid anhydride hydrolase): located in, IDA PMID:25026036
- LAM6 (Lam6p): located in, IDA PMID:26119743
- VMA2 (H(+)-transporting V1 sector ATPase subunit B): located in, IDA PMID:25026036
- YVC1 (Yvc1p): located in, IDA PMID:25026036
- AGC1 (citrin): located in, IDA PMID:25026036
- MNR2 (putative Mg(2+) transporter MNR2): located in, IDA PMID:25026036

GO term: vacuole-mitochondrion membrane contact site
A zone of apposition between the vacuolar membrane and the mitochondrial outer membrane, important for transfer of lipids between the two organelles.
Identifier: GO:1990816
Synonyms: vacuole and mitochondria patch; vCLAMP
Parent terms: is a organelle membrane contact site
